Transcription factor: ZNF474 (zinc finger protein 474)
Species: Homo sapiens
Database: ChEA3 tissue library, prostate
Content: genes co-expressed with the factor in samples of this tissue

Co-expressed genes (300):
CTC-428G20.1, RP3-336K20__B.2, AC092578.1, RP4-801G22.3, RP4-771M4.2, AQP12A, RP4-682E18.1, MTND3P16, RP4-633H17.2, MTND4LP17, RP11-756P10.1, RPS17P1, AC007969.4, FAM170A, RP11-690C23.3, LIN28AP1, AC016561.1, AC092933.3, CTD-2593A12.3, RP11-270B14.1, AC096649.1, RP11-122G18.9, AQP12B, Z95704.3, MAS1L,
CYCSP12, BCL2L12P1, MSGN1, C1orf185, ACOT12, MCFD2P1, AC092159.1, RP11-373N24.2, RP11-136I13.1, DPPA2P3, CTD-2301A4.1, RP3-522D1.2, PABPC1P7, RP11-731C17.1, RPL3P13, RP11-369K17.2, UBL5P3, RP11-98D18.7, H1-8, MRPL50P1, ELOCP21, ASS1P7, RP11-480D4.4, CTXN3, PRSS46P,
C3orf22, RP11-517B11.6, MRPL57P3, RP11-447H19.4, GTF3AP1, AC005041.11, AC069213.4, VN1R13P, UBTFL8, POU4F3, A4GNT, MARK3P3, RP11-435F17.3, GUSBP6, CTC-447K7.1, DAP3P2, RP11-451H23.1, NPY5R, RPL6P9, RP5-837O21.2, EIF3KP1, RPSAP39, RP11-478C6.1, RP11-440D17.5, RPL7P17,
OR7E122P, RP11-416H1.1, RP11-492I2.1, RP11-449H3.2, DUX4L9, CTD-2522B17.8, SEPHS1P6, RP3-520B18.1, IL17B, OR13Z3P, BRD9P2, RP11-10L12.1, CTC-563A5.4, RPL23AP40, RPL21P42, GTF2F2P1, CD80, RP11-550I24.3, RP11-708J19.3, RP11-648M2.1, HSD3BP3, GNAT1, AOX3P, CTD-3214H19.12, SMIM23,
MTCO2P21, RP11-332L8.1, RP11-457M11.6, CFAP100, TMED10P2, ZDHHC19, RP11-669B18.1, SNAI1P1, RP11-123J14.4, IL38, RXFP3, HTR1F, HSPE1P23, HMGB3P22, KRT18P63, C5orf52, RP11-72K17.1, TVP23BP1, ROPN1, SLC25A31, AC015977.5, RP11-466G12.2, RP11-206P5.2, CTD-2235C13.1, RP11-57B24.1,
COX6B1P5, RP11-478C6.6, ACTG1P1, RPL17P17, RP11-529F4.1, RP11-530A18.1, ALG1L6P, AC007919.19, CPA3, RP11-447L10.1, RP11-764I5.1, HELT, OR14L1, DDX11L10, RP11-281O15.7, ALMS1P1, RP11-546B8.3, GAPDHP47, HMGB3P3, TRIML1, COX20P2, GCNT2P1, HMGA1P2, SLC31A1P1, RP11-390G14.1,
BCL9P1, HUS1B, CTD-2275D10.2, ALG1L7P, PRDX2P3, SETP11, AC011242.5, KCNMB2, SPZ1, SOX30, TMPRSS11GP, GPX5, RP11-10K17.3, RP11-157J24.1, RP11-163O19.8, RP11-201K10.3, ALLC, GMPSP1, RP11-798K23.5, AC016894.1, LRRC14B, TRIM61, GABRG1, AF196972.3, ZNF366,
TEKT4, APOC4, SLC17A3, CTC-303L1.1, RP11-420L9.2, CTD-2195M15.1, DDTP1, HESX1, NMUR2, AFP, RP11-780M14.1, RP11-72M10.4, SETP17, KRT18P15, RPL12P21, CTD-2015H6.2, MTATP6P13, TXNRD3, TIFAB, ADAD1, DAZL, PLAC8L1, RP1-130G2.1, RP11-26H16.4, AC009237.11,
RP11-447H19.3, TTC23L, CCDC185, VN1R20P, PDHA1P1, SEPHS2P1, GAPDHP59, AC020550.7, FOXD4L1, RPL7P18, WBP11P1, ZAR1, RP11-395L14.13, RAB5CP2, RP11-175P19.2, TMED11P, RP11-83A24.1, XBP1P1, RP11-320P11.1, ZNF33CP, MTND4P11, DCLK3, RP11-119J18.1, LTC4S, RP11-384L8.2,
RP11-529A4.4, ZNF732, BTN1A1, PRAMEF12, SLC6A7, RP11-529H22.1, AC092651.1, RP11-342F17.1, HSPA8P19, CDHR2, TMPRSS7, RPS14P8, RPL7P15, SLC25A2, PIP5K1P1, RPL38P4, RP5-966M1.7, TM4SF19-DYNLT2B, PRAMEF22, RPLP1P6, RP11-1029M24.1, OTP, ERICH6, AC007679.4, RP11-461G12.2,
RP11-381E24.4, SPATA9, SLC34A1, MTCO3P9, MEGF10, SETP12, NEU4, MTND5P12, NR1I2, RASL11B, GNL3LP1, RP11-723O4.3, RP11-65E22.2, CCDC190, LARP1P1, SERBP1P3, AC068134.10, KRT8P29, RP11-72K17.2, RPL7AP26, AC104451.2, DKK2, AC011742.3, GPR150, RP11-214O14.1,
ZNF603P, RP3-400B16.2, THPO, AC138517.6, TULP1, RPS4XP7, DPPA2P2, CTD-2375G15.1, OR7E59P, MYL12BP2, C1QTNF2, AC010900.2, TLR9, RP11-299J3.6, SPINK8, C6orf52, TMPRSS11CP, RP11-567M21.3, ROPN1B, RP11-15B17.2, C1GALT1C1L, ZNF311, TMCO5A, SMARCE1P6, HPGDS
